opa (odd paired)
Drosophila melanogaster, TFLink, small-scale evidence

Targets (2):
- slp1 (sloppy paired 1): electrophoretic mobility shift assay [REDfly]; PMID 20965965, 20403347
- Alk (Anaplastic lymphoma kinase): electrophoretic mobility shift assay [REDfly]; PMID 28369060, 20965965; electrophoretic mobility shift assay [REDfly]; PMID 28369060, 20965965
